Organism: Homo sapiens
Source: ChEA3 tissue library, lymphatic
Content: genes co-expressed with the factor in samples of this tissue

Co-expressed genes (300):
AP006285.1, AP006285.2, ZNF766, ZNF70, TLCD3B, HERC2P8, ZNF791, ZNF382, HERC2P5, C6orf163, GOSR1, ZBTB8B, CFAP54, DFFB, GABPB2, ZNF347, FAAP24, FAM227A, FAM161A, GCM1, KBTBD12, SLC35E3, PGBD4, ZNF431, FTO,
ZNF850, MAK, SMG1P7, ZNF264, RP11-347C12.1, OTUD3, ASB3, SLC52A1, RP11-820K3.3, ZNF665, ZNF26, ASTN2, MAST1, ZNF708, TAS2R4, C2CD3, RP11-390M11.1, ZNF587, HINFP, LRRC57, FBXL18, LRTOMT, TVP23A, SEC14L6, EYS,
AC009967.3, GUSBP3, SLC36A3, HTRA4, AP4S1, ZNF549, RP4-673D20.3, CFAP74, AC111200.2, TRIM72, HCG4P7, GON4L, TMEM266, VPS53, CHRNB4, DAND5, KPNA5, FNBP1P1, ABHD18, RP11-74M13.4, MSH5, XPNPEP3, CYSLTR1, TMEM45A, ZNF587B,
STAG3L2, TBC1D8B, METTL21A, RP11-293B7.1, NUBPL, RP11-153M7.3, ABHD1, GEMIN6, ASPHD2, NEDD4, TCF23, SPATA31G1, ZNF527, OLA1P2, CTC-559E9.6, IPO7P1, PTGES3L, KCNK12, POLR2J2, SLED1, COX19, POLR2J3, SLFNL1, MORC4, PEAK3,
ZNF557, SEPTIN14, EXOSC6, AC105339.1, GYG2P1, NIM1K, LRRN2, ZNF99, P2RX5-TAX1BP3, CICP27, RP5-961K14.2, RP11-169L17.3, CARF, AGO3, ODF2L, LRAT, ANKLE2, POMZP3, H3P16, PCDHGB8P, TMEM154, LRRC74B, ARID1B, KLHL27, ZFP42,
LLPH, PXMP4, MTHFD2P1, RP11-2I17.1, AC010287.1, CYB5R5, SLC37A2, CYP1A2, MYO18A, ICA1L, ATP9B, RP11-111M22.2, CYB561D1, CEP104, MED28, MDS2, S100PBP, UNGP1, C8orf34, ZNF568, TREH, SCN11A, METTL16, MPV17L, LRP2BP,
OPRD1, ANKRD36B, H4C15, TSLIG3C, TPTE2P6, ZNF814, LPAR4, AL049794.1, ZDHHC24, MGAT4C, EIF2AK2, ERV3-1, RAD51D, ZNF630, ZNF556, RPL3L, DACH2, BCL2L14, RNFT2, CATSPERG, WDPCP, ZNF230, CTB-134H23.3, C15orf40, C2orf81,
SLC9A4, ETFBKMT, DTX2P1, MTO1, RIC3, CEP126, ZNF724, CTD-2521M24.4, SEH1L, KCNC4, HOATZ, GDPGP1, ZNF397, CASTOR3P, XKR9, TSPAN10, RP11-307A17.2, BSN, RP11-229P13.2, HNRNPA1P54, RP11-44M6.3, CENPUP2, ZNF426, EGLN1P1, RHD,
PKNOX2, CTD-3105H18.14, AL023875.1, DLK2, RP11-98J23.1, GLIPR1L2, CDC20B, SAMD5, RAB3IP, C4orf36, CNDP1, TP53TG5, PPIL6, MIPOL1, TRIM73, CHAF1B, GCNA, TTC34, RPAP2, RP11-12J10.3, RDH13, SLC22A20P, SPDYE16, ZNF808, PGM5P2,
NRDE2, RABL2B, SEZ6, CYP27C1, TUT4, PDZD7, CREG2, BLOC1S3, BCAS4, LRCH3, BORCS8, RP1L1, CIMIP5, SETD4, TPH1, RSKR, AMER2, DLEC1, RP11-266L9.1, ZNF554, FANCD2OS, HYCC2, CYP3A43, GRID2IP, TCEANC2,
HLA-V, RP11-44F14.1, CATSPER2, RP11-1016B18.1, RIMS2, ZNF555, ZNF257, SLC29A4, ZNF575, TRPM7, TAF1A, ZNF429, RP11-617J18.1, SP140L, PIP5KL1, PTCD2, RILPL1, ZNF789, SLC36A2, GCSAML, CTD-3092A11.1, HYPK, LRRC37A4P, LRRC10, SLC15A1,
TRMT10B, CDH7, SEC14L4, ATAD3C, BLOC1S6, AC068044.1, INO80D, AC110926.4, PCDHB1, ZNF8, ZNF493, NPIPB4, RP11-749H20.3, LLNLF-187D8.1, RAC1P2, DDX12P, TERB2, LRRC37A3, ODAPH, MMACHC, CCDC40, TBC1D32, TMEM212, SMG1, TNFRSF13C

Transcription factor: ZNF169 (zinc finger protein 169)
